protein adenylylation
Homo sapiens, Gene Ontology annotations

The addition of an adenylyl group (adenosine 5'-monophosphate; AMP) to a protein amino acid.

Identifier: GO:0018117
Synonyms: protein adenylation; protein amino acid adenylylation; protein AMPylation
Parent terms: is a protein nucleotidylation
Aspect: biological process
Evidence codes: IBA biological aspect of ancestor; IDA direct assay

Genes annotated directly (2):
- FICD (FIC domain protein adenylyltransferase): involved in, IDA PMID:22266942; IDA PMID:25435325; IDA PMID:25601083; IBA
- SELENOO (selenoprotein O): involved in, IDA PMID:30270044
